Organism: Homo sapiens
Source: Harmonizome dataset Pathway Commons Protein-Protein Interactions
Set type: interacting protein
Association: protein-protein associations from low-throughput or high-throughput protein-protein interaction data
Measurement: association by data aggregation

Genes (141):
ABLIM1, AGAP3, AMPD2, ARAF, ARHGEF2, ATXN1, BAD, BAIAP2, BLTP3B, BRAF, CAMKK1, CBL, CCDC6, CDC25C, CDC42EP1, CDK16, CDK17, CDK18, CEP170, CEP170B, CLASP1, CLASP2, CRTC2, CRTC3, CYFIP2,
CYLD, DDX6, DENND1A, DENND4A, DENND4C, DMTN, DOCK11, EDC3, EIF4E2, ELAVL1, EPB41L3, EXO1, FOXO3, GAPVD1, GARRE1, GIGYF1, GIGYF2, GRIP1, HDAC4, HDAC5, HDAC7, HGS, IRS2, IRS4, KIAA0930,
KIAA1671, KIF1B, KIF1C, KLC2, KLC4, KSR1, LARP1, LIMA1, LMO7, LUZP1, MAP2K1, MAP2K2, MAP3K2, MARK1, MARK2, MARK3, MAST2, MTMR12, MTREX, NADK, NAV1, NCKAP1, NCKIPSD, NELFA, NELFB,
NF1, PAK4, PARP8, PFKFB2, PHLDB2, PI4KB, PIK3C2A, PKM, PKP2, PLEKHA5, PLEKHA7, PPFIA1, PPFIBP1, PPM1H, PPP2R5D, PTPN13, PTPN14, PUM1, R3HDM1, RAB11FIP1, RAB11FIP2, RAF1, RALGPS2, RAPGEF6, RASAL2,
REEP4, RICTOR, RTKN, SACK1B, SAMD4A, SAMD4B, SH3PXD2A, SH3RF1, SH3RF3, SHKBP1, SHROOM3, SIPA1L3, SORBS1, SORBS2, SRGAP2, STAM, STK3, TANC2, TBC1D1, TBC1D22A, TBC1D22B, TBC1D4, TBC1D5, TP53BP2, TPD52L1,
TRIM32, TSC2, TTC28, USP54, USP8, VIPAS39, VPS33B, WNK1, YWHAB, YWHAE, YWHAG, YWHAH, YWHAQ, YWHAZ, ZCCHC8, ZFP36L2

Gene list: R3HDM2
R3H domain containing 2.  (NCBI Entrez Gene Database, 22864)
Link: http://www.ncbi.nlm.nih.gov/gene/22864
